ATF6B (activating transcription factor 6 beta)
Homo sapiens, ChEA3 tissue library, liver

Content: genes co-expressed with the factor in samples of this tissue

Co-expressed genes (300):
BAG6, ANO8, SCAF1, WIZ, MAP3K10, MAP2K7, SETD1A, CACTIN, ANAPC2, CENPB, ZMIZ2, GIGYF1, DHX16, ZC3H7B, SLC12A9, PPP1R37, TSC2, MINK1, HNRNPUL1, CUEDC1, FBRS, ZNF213, BTBD2, SCRIB, ZNF865,
INTS1, TAOK2, RNF44, PRRC2A, AGAP3, CIC, ZBTB22, CHERP, ATP13A1, EVI5L, SH3BP5L, SAMD4B, U2AF2, ULK1, PTPN23, SH2B1, PLEC, MAU2, NCKAP5L, MED25, UPF1, CLCN7, ABCA2, BRF1, PIP5K1C,
C22orf46P, CAPN15, TLE5, NDOR1, DVL1, SETD1B, SBF1, CRTC2, TAF6, DCAF15, ASB16, SACK1H, NACC1, DCTN1, PCNX3, UNKL, TBC1D10B, GSK3A, FBRSL1, SH3GLB2, GAA, SART1, XAB2, ZBTB7B, ZNF282,
ZNF512B, NCOR2, RXRB, TNPO2, SNAPC4, EHMT2, PKD1, ZNF142, GLI4, MED15, VARS1, PYGO2, RING1, BICRA, FLYWCH1, LSM14B, UNK, HDAC10, MEF2D, MBD6, ENTREP3, SCX, ZFTRAF1, SYMPK, TYK2,
PLXNB2, MTA1, STRN4, SLC38A10, TNRC18, INO80B, NPLOC4, GMEB2, PNPLA6, HCFC1, LZTR1, ERF, PPIL2, RNF40, GAK, MLLT1, ATN1, PACS2, TUBGCP6, ZBTB12, PLOD3, CAPNS1, CTBP1, RP11-958N24.1, PPP1R12C,
XRCC3, ATXN2L, ZNF707, CRTC1, CSNK1D, ARHGDIA, LEMD2, TELO2, FZR1, ZNF598, DDX54, LTBP3, JADE2, USF2, PRR14, INO80E, GRN, FASTK, LMNA, CNOT12, ZNF628, ZNF777, FBF1, KIFC2, ARHGEF11,
MED24, PWWP2B, APC2, DHX30, TAB1, CDC25B, SCAMP4, RFX1, CCDC97, PATZ1, GGA1, DHX34, AKT2, PLCB3, KMT5C, BORCS8-MEF2B, RETREG2, RGL2, APH1A, SF3A2, CTB-50L17.10, PKD1P1, DVL3, AP5Z1, IDUA,
RAI1, UBALD2, TAF4, PBX2, TRIM26, REXO1, DGKZ, HDAC5, USP19, FGFRL1, C1orf159, PIK3R2, LZTS2, NFE2L1, DTX3, SF1, INPP5E, TSNARE1, ZNF384, HOMER3, DYRK1B, RAVER1, CIZ1, FAAP100, PLBD2,
GTPBP6, LMF2, DENND4B, CPSF1, ARHGAP39, NFKBIL1, ZDHHC8, ABCF1, HDAC7, PI4KB, PCED1A, CARM1, GOLGA2, FBXW4, REPIN1, MBD3, CCHCR1, UBXN6, SAMD1, ANKRD52, FKBP8, TBC1D9B, PPIP5K1, PRKD2, MDC1,
PLPPR2, TRIM28, FRS3, PLEKHH3, TRAF7, MED12, MAN1B1, E4F1, ARAP1, MAP7D1, RTEL1-TNFRSF6B, INTS11, SEC24C, CHST14, WDR6, CEP131, MYO9B, PTBP1, TPCN1, GDI1, ZBTB47, HSF1, ZBTB4, IQCE, FBXO41,
RNF31, CSNK1G2, ZNF76, MXD4, SIX5, AHDC1, SBNO2, ZNF219, MZF1, ADCY6, YJEFN3, RTEL1, RECQL4, CLASRP, ZNF362, DGCR2, AMDHD2, MAN2B1, ZC3H4, NCDN, LRRC56, TSC22D4, MYO19, RAB35, ZNF768,
CC2D1A, SLC16A8, RPTOR, PPP6R1, ZNF787, GAS2L1, SMPD4, CABIN1, ZNF335, FOXO6, ENGASE, LRRC14, HMGXB3, RPL8, DOT1L, TRABD, TBCD, ELFN2, SGSM2, KHSRP, TOM1L2, MEN1, NELFB, KLF16, TAP2
